Organism: Homo sapiens
Source: Human Phenotype Ontology gene annotations

Genes with this phenotype in their diseases (2):
- SLCO1B3 (solute carrier organic anion transporter family member 1B3): Rotor syndrome (ORPHA:3111, frequent)
- SLCO1B1 (solute carrier organic anion transporter family member 1B1): Rotor syndrome (ORPHA:3111, frequent)

Phenotype: Bilirubinuria
Presence of conjugated bilirubin in the urine.
Identifier: HP:0031811
Parent terms: is a Abnormal urine metabolite level
